# frontotemporal dementia 2

Organism: Danio rerio
Source: Alliance of Genome Resources disease annotations
Evidence codes: IEA electronic annotation

A frontotemporal dementia characterized by variable phenotypic expression typically including social, behavioral, or language deterioration, rather than memory or motor deficits and the presence of TARDBP-positive inclusions that has material basis in mutation in the GRN gene on chromosome 17q21.31.

Associated genes (4):
- grna (granulin a): marker via orthology, IEA based on GRN (Hsa) | implicated via orthology, IEA based on GRN (Hsa), Grn (Mmu)
- grnb (granulin b): implicated via orthology, IEA based on GRN (Hsa), Grn (Mmu) | marker via orthology, IEA based on GRN (Hsa)
- tardbpa (TAR DNA binding protein a): implicated via orthology, IEA based on TARDBP (Hsa), Tardbp (Mmu)
- tardbpb (TAR DNA binding protein b): implicated via orthology, IEA based on TARDBP (Hsa), Tardbp (Mmu)

Identifier: DOID:0060672
Synonyms: frontotemporal dementia with TDP43 inclusions, GRN-related; frontotemporal lobar degeneration with ubiquitin positive inclusions; FTD2; FTD-GRN; FTD-PGRN; FTDU
Parent terms: is a autosomal dominant disease; is a autosomal recessive disease; is a frontotemporal dementia
